autosomal recessive limb-girdle muscular dystrophy type 2C
Homo sapiens, Alliance of Genome Resources disease annotations

An autosomal recessive limb-girdle muscular dystrophy that has material basis in homozygous mutation in the gamma-sarcoglycan gene (SGCG) on chromosome 13q12.

Identifier: DOID:0110277
Synonyms: autosomal recessive limb-girdle muscular dystrophy 5; DMDA; DMDA1; Duchenne-like muscular dystrophy, autosomal recessive, type 1; gamma-sarcoglycanopathy; LGMD2C
Parent terms: is a autosomal recessive limb-girdle muscular dystrophy
Evidence codes: IAGP association of genotype and phenotype; IEA electronic annotation

Associated genes (1):
- SGCG (sarcoglycan gamma): implicated, IAGP PMID:25802879; IAGP | implicated via orthology, IEA based on Sgcg (Mmu)
